Organism: Rattus norvegicus
Source: Gene Ontology annotations
Aspect: biological process
Evidence codes: IMP mutant phenotype

Genes annotated directly (1):
- Lpar1 (lysophosphatidic acid receptor 1): involved in, IMP PMID:12139919

GO term: cellular response to 1-oleoyl-sn-glycerol 3-phosphate
Any process that results in a change in state or activity of a cell (in terms of movement, secretion, enzyme production, gene expression, etc.) as a result of a 1-oleoyl-sn-glycerol 3-phosphate stimulus.
Identifier: GO:1904566
Synonyms: cellular response to 1-oleoyl lysophosphatidic acid; cellular response to LPA; cellular response to lysophosphatidic acid; cellular response to oleoyl lysophosphatidic acid; cellular response to oleoyl-L-alpha-lysophosphatidic acid
Parent terms: is a cellular response to lipid; is a cellular response to oxygen-containing compound; is a response to 1-oleoyl-sn-glycerol 3-phosphate
